Organism: Drosophila melanogaster
Source: Alliance of Genome Resources curated wild-type expression

Genes expressed here (23):
- Dll (Distal-less): (embryonic stage 12, in situ reporter) PMID:26472170; (embryonic stage 14, in situ reporter) PMID:26472170; 8 more
- al (aristaless): (embryonic stage 11, RNA in situ) PMID:8098308; (embryonic stage 13, RNA in situ) PMID:8098308; 6 more
- ss (spineless): (embryonic stage, RNA in situ) PMID:9573046
- slp1 (sloppy paired 1): (embryonic stage 10, immunohistochemistry) PMID:12835380; (embryonic stage 8, immunohistochemistry) PMID:12835380; 3 more
- toy (twin of eyeless): (embryonic stage 11, RNA in situ) PMID:12835380; (embryonic stage 10, RNA in situ) PMID:12835380; 4 more
- pros (prospero): (embryonic stage 13, immunohistochemistry) PMID:26472170
- Dr (Drop): (embryonic stage 9, immunohistochemistry) PMID:12835379; (embryonic stage 11, immunohistochemistry) PMID:12835379; 1 more
- gsb (gooseberry): (embryonic stage 11, immunohistochemistry) PMID:12835379; (early extended germ band stage, immunohistochemistry) PMID:12835379; 3 more
- tgo (tango): (embryonic stage 14, immunohistochemistry) PMID:10433921; (embryonic stage 14, RNA in situ) PMID:10433921
- hkb (huckebein): (embryonic stage 10, RNA in situ) PMID:12835380; (embryonic stage 9, in situ reporter) PMID:12835380; 3 more
- ey (eyeless): (embryonic stage 9, immunohistochemistry) PMID:12835380; (embryonic stage 11, immunohistochemistry) PMID:12835380; 4 more
- amos (absent MD neurons and olfactory sensilla): (embryonic stage, RNA in situ) PMID:10707972; (embryonic stage, RNA in situ) PMID:10707973
- dpn (deadpan): (embryonic stage 8, immunohistochemistry) PMID:12835378
- oc (ocelliless): (embryonic stage 11, immunohistochemistry) PMID:12835380; (embryonic stage 10, immunohistochemistry) PMID:12835380; 1 more
- sens (senseless): (embryonic stage 11, immunohistochemistry) PMID:22307614; (embryonic stage 13, immunohistochemistry) PMID:26472170
- en (engrailed): (embryonic stage 10, in situ reporter) PMID:12835378; (embryonic stage 10, RNA in situ) PMID:22541432; 3 more
- ems (empty spiracles): (embryonic stage 10, immunohistochemistry) PMID:11731230
- hh (hedgehog): (embryonic stage 9, in situ reporter) PMID:12835379; (embryonic stage 10, in situ reporter) PMID:12835379
- dac (dachshund): (embryonic stage 11, immunohistochemistry) PMID:12835380
- wg (wingless): (embryonic stage 11, immunohistochemistry) PMID:12835379; (embryonic stage 9, immunohistochemistry) PMID:12835379; 1 more
- ind (intermediate neuroblasts defective): (embryonic stage 9, RNA in situ) PMID:12835379; (embryonic stage 11, RNA in situ) PMID:12835379; 1 more
- vnd (ventral nervous system defective): (embryonic stage 10, immunohistochemistry) PMID:12835379; (embryonic stage 11, immunohistochemistry) PMID:12835379; 1 more
- ato (atonal): (embryonic stage 10, immunohistochemistry) PMID:12835378; (embryonic stage 11, immunohistochemistry) PMID:22307614; 2 more

Further genes annotated to more specific terms (92):
sv, nudC, hth, onecut, toe, Obp56b, Obp56d, CG42749, CG3618, CG3257, ktub, dnd, Obp57c, ChT, CG4133, in, tll, CG8726, Obp56e, CG7381, CG14868, Obp56c, Fatp2, Sp1, heca,
Kua, aos, salm, Obp19c, kraken, CG13043, Obp56g, CG15544, ct, Obp28a, Rab3, NetB, hebe, CG3961, ase, CG10064, BicD, CG14253, Yp1, shg, CG14968, CG32137, rau, CG45263, GstD8,
nSyb, Sgsh, for, AOX3, Cpr65Ec, Ets65A, CG6569, DCX-EMAP, qtc, btd, IFT46, Bili, CG12869, Glut1, bru3, CG6847, CG17572, cpo, Cyp6a13, Poxn, CG31036, Flo1, bsk, alpha-Catr, CG13318,
Gdi, CG18135, lush, CG11883, eyg, Rop, nw, Obp99a, Rx, CG42663, kat-60L1, VhaAC45RP, CG13643, Hs3st-A, EndoB, Obp56h, CG9395

Structure: embryonic antennal segment
Any antennal segment of the embryo.
Identifier: FBbt:00000160
Parent terms: is a antennal segment; is a embryonic procephalic segment
Child terms with annotated genes: embryonic deutocerebrum (8); eye-antennal disc primordium (7); embryonic antennal sense organ (88)
